# malonyl-CoA decarboxylase activity

Organism: Gallus gallus
Source: Gene Ontology annotations
Aspect: molecular function
Evidence codes: IBA biological aspect of ancestor; IEA electronic annotation

Catalysis of the reaction: malonyl-CoA = acetyl-CoA + CO2.

Genes annotated directly (1):
- MLYCD (malonyl-CoA decarboxylase): enables, IEA; IBA

Identifier: GO:0050080
Parent terms: is a carboxy-lyase activity
